Organism: Homo sapiens
Source: Probes & Drugs

Targets (6):
- PGR (progesterone receptor): biochemical pActivity 6.7
- CHRM2 (cholinergic receptor muscarinic 2): cellular pActivity 4.7
- NR3C2 (nuclear receptor subfamily 3 group C member 2): antagonist; drug target
- AR (androgen receptor): biochemical pActivity 6.34
- OPRK1 (opioid receptor kappa 1): biochemical pActivity 4.72
- NR3C1 (nuclear receptor subfamily 3 group C member 1): biochemical pActivity 5.89

Compound: CANRENONE
